heart looping
Mus musculus, Gene Ontology annotations

The tube morphogenesis process in which the primitive heart tube loops asymmetrically. This looping brings the primitive heart chambers into alignment preceding their future integration. Heart looping begins with dextral-looping and ends when the main regional divisions of the mature heart and primordium of the great arterial trunks become established preceding septation.

Identifier: GO:0001947
Synonyms: cardiac looping
Parent terms: is a embryonic heart tube morphogenesis; part of determination of heart left/right asymmetry
Aspect: biological process
Evidence codes: IBA biological aspect of ancestor; IEA electronic annotation; IGI genetic interaction; IMP mutant phenotype; ISO sequence orthology; ISS sequence or structural similarity; TAS traceable author statement

Genes annotated directly (55):
- Notch2 (notch 2): involved in, IGI with Notch1 PMID:12730124; IEA
- Sox17 (SRY (sex determining region Y)-box 17): acts upstream of or within, IMP PMID:17610846 | involved in, IMP PMID:17610846; IMP PMID:17655922
- Aldh1a2 (aldehyde dehydrogenase family 1, subfamily A2): involved in, TAS PMID:20299672
- Fgf8 (fibroblast growth factor 8): acts upstream of or within, IMP PMID:10411502
- Ift172 (intraflagellar transport 172): acts upstream of or within, IMP (occurs in heart) PMID:18930042
- Mesp1 (mesoderm posterior 1): involved in, IMP PMID:10393122
- Ovol2 (ovo like zinc finger 2): acts upstream of or within, IMP PMID:17573777
- Dvl2 (dishevelled segment polarity protein 2): involved in, IGI with Dvl1 PMID:22841628
- Tgfbr2 (transforming growth factor, beta receptor II): involved in, IMP (occurs in heart endothelium) PMID:17050629
- Gata4 (GATA binding protein 4): involved in, IMP PMID:15310850
- Sufu (SUFU negative regulator of hedgehog signaling): acts upstream of or within, IMP PMID:16155214
- Smad3 (SMAD family member 3): acts upstream of or within, IGI with Smad2 PMID:15183723
- Smo (smoothened, frizzled class receptor): involved in, IMP PMID:11517919
- Stil (Scl/Tal1 interrupting locus): acts upstream of or within, IMP PMID:10385121
- C2cd3 (C2 calcium-dependent domain containing 3): acts upstream of or within, IMP PMID:19004860
- Foxh1 (forkhead box H1): involved in, IMP PMID:15363409
- Lbx1 (ladybird homeobox 1): acts upstream of or within, IMP PMID:12522123
- Nodal (nodal growth differentiation factor): acts upstream of or within, IGI with Zic3 PMID:16496285
- Ift38 (intraflagellar transport 38): acts upstream of or within, IMP PMID:23742838
- Cfc1 (cryptic, EGF-CFC family member 1): acts upstream of or within, IMP PMID:10521397
- Hand1 (heart and neural crest derivatives expressed 1): acts upstream of or within, IMP PMID:9500551
- Lrp6 (low density lipoprotein receptor-related protein 6): acts upstream of or within, IGI with Wnt5a PMID:19795512
- Ihh (Indian hedgehog): involved in, IMP PMID:11517919
- Folr1 (folate receptor alpha): involved in, IMP (occurs in embryo stage) PMID:17286298
- Notch1 (notch 1): involved in, IGI with Notch2 PMID:12730124; IEA
- Wnt3a (WNT family member 3A): acts upstream of or within, IMP PMID:16291790
- Zic3 (zinc finger protein of the cerebellum 3): acts upstream of or within, IMP PMID:15384171; IGI with Nodal PMID:16496285; IMP PMID:16496285 | involved in, IEA; ISO
- Eng (endoglin): involved in, IMP PMID:10348742; IMP PMID:19703439
- Rbpj (recombination signal binding protein for immunoglobulin kappa J region): involved in, TAS PMID:15466160
- Cited2 (Cbp/p300-interacting transactivator, with Glu/Asp-rich carboxy-terminal domain, 2): acts upstream of or within, IMP PMID:15750185
- Kdm2a (lysine (K)-specific demethylase 2A): acts upstream of or within, IMP PMID:25463925
- Asb2 (ankyrin repeat and SOCS box-containing 2): involved in, IMP PMID:32179481
- Dll1 (delta like canonical Notch ligand 1): involved in, IMP PMID:12730124
- Vangl2 (VANGL planar cell polarity 2): involved in, IMP PMID:11440971
- Tbx20 (T-box 20): acts upstream of or within, IMP PMID:15843407; IMP PMID:15901664 | involved in, IMP PMID:15843409; IBA
- Ift52 (intraflagellar transport 52): acts upstream of or within, IMP PMID:15930098
- Mib1 (MIB E3 ubiquitin protein ligase 1): acts upstream of or within, IMP PMID:16000382
- Ift57 (intraflagellar transport 57): acts upstream of or within, IMP PMID:17027958
- Shh (sonic hedgehog signaling molecule): acts upstream of or within, IMP PMID:10411502; IMP PMID:10500184 | involved in, IMP PMID:11517919
- Dvl1 (dishevelled segment polarity protein 1): involved in, IGI with Dvl2 PMID:22841628
- Tbx3 (T-box 3): acts upstream of or within, IMP PMID:17460765; IMP PMID:18723448
- Mef2c (myocyte enhancer factor 2C): involved in, IMP PMID:16680724
- Arl13b (ADP-ribosylation factor-like 13B): acts upstream of or within, IMP (occurs in heart) PMID:22554696
- Gja1 (gap junction protein, alpha 1): acts upstream of or within, IMP PMID:9486664
- Aplnr (apelin receptor): involved in, IMP PMID:23603510
- Psen1 (presenilin 1): acts upstream of or within, IGI with Psen2 PMID:10557208
- Tmed2 (transmembrane p24 trafficking protein 2): acts upstream of or within, IMP PMID:20178780
- Ccdc40 (coiled-coil domain containing 40): involved in, IBA; ISO
- Kif3a (kinesin family member 3A): acts upstream of or within, IMP (occurs in heart) PMID:10330409
- Nkx2-5 (NK2 homeobox 5): acts upstream of or within, IMP PMID:16510504; IMP PMID:7628699; IMP PMID:9192865
- Hif1a (hypoxia inducible factor 1, alpha subunit): acts upstream of or within, IMP PMID:14659802
- Noto (notochord homeobox): acts upstream of or within, IMP PMID:17884984
- Srf (serum response factor): acts upstream of or within, IMP PMID:15929941
- Hand2 (heart and neural crest derivatives expressed 2): acts upstream of or within, IMP PMID:9171826
- Wnt5a (WNT family member 5A): acts upstream of or within, IGI with Lrp6 PMID:19795512

Genes annotated directly: involved in, IEA; ISO (5):
- Ccdc39 (coiled-coil domain containing 39)
- Dnaaf1 (dynein, axonemal assembly factor 1)
- Nphp3 (nephronophthisis 3 (adolescent))
- Dnaaf19 (dynein axonemal assembly factor 19)
- Pkd2 (polycystin 2, transient receptor potential cation channel)

Genes annotated directly: involved in, ISS (4):
- Setdb2 (SET domain, bifurcated 2)
- Mical2 (microtubule associated monooxygenase, calponin and LIM domain containing 2)
- Tbx2 (T-box 2)
- Foxn4 (forkhead box N4)
